microRNA set: filamin binding (GO:0031005)
Species: Homo sapiens
Database: miEAA, GO Annotations indirect mature

microRNAs (162):
hsa-miR-103a-2-5p, hsa-miR-106b-5p, hsa-miR-1208, hsa-miR-1224-3p, hsa-miR-1227-3p, hsa-miR-124-3p, hsa-miR-1252-5p, hsa-miR-125a-3p, hsa-miR-125b-5p, hsa-miR-1304-3p, hsa-miR-136-5p, hsa-miR-140-3p, hsa-miR-144-5p, hsa-miR-150-5p, hsa-miR-151a-5p, hsa-miR-151b, hsa-miR-155-3p, hsa-miR-16-1-3p, hsa-miR-17-5p, hsa-miR-1827, hsa-miR-183-3p, hsa-miR-186-3p, hsa-miR-187-3p, hsa-miR-1914-3p, hsa-miR-192-5p,
hsa-miR-193b-3p, hsa-miR-197-3p, hsa-miR-19a-3p, hsa-miR-19b-3p, hsa-miR-203b-3p, hsa-miR-208a-5p, hsa-miR-208b-5p, hsa-miR-20a-3p, hsa-miR-20a-5p, hsa-miR-20b-5p, hsa-miR-212-5p, hsa-miR-217-5p, hsa-miR-218-5p, hsa-miR-223-3p, hsa-miR-2278, hsa-miR-24-3p, hsa-miR-2467-5p, hsa-miR-26b-5p, hsa-miR-3150b-3p, hsa-miR-3156-3p, hsa-miR-3157-5p, hsa-miR-3162-3p, hsa-miR-32-3p, hsa-miR-324-5p, hsa-miR-335-5p,
hsa-miR-361-3p, hsa-miR-3612, hsa-miR-3663-5p, hsa-miR-3664-3p, hsa-miR-3667-3p, hsa-miR-3685, hsa-miR-375-3p, hsa-miR-378a-5p, hsa-miR-380-5p, hsa-miR-383-3p, hsa-miR-3926, hsa-miR-3929, hsa-miR-3934-3p, hsa-miR-3934-5p, hsa-miR-423-3p, hsa-miR-4252, hsa-miR-4292, hsa-miR-4297, hsa-miR-4301, hsa-miR-4308, hsa-miR-4433a-3p, hsa-miR-4434, hsa-miR-4443, hsa-miR-4446-5p, hsa-miR-4452,
hsa-miR-4475, hsa-miR-4477b, hsa-miR-4478, hsa-miR-4481, hsa-miR-4512, hsa-miR-4516, hsa-miR-4635, hsa-miR-4640-5p, hsa-miR-4649-3p, hsa-miR-4680-5p, hsa-miR-4684-5p, hsa-miR-4691-3p, hsa-miR-4695-5p, hsa-miR-4696, hsa-miR-4697-3p, hsa-miR-4722-5p, hsa-miR-4723-5p, hsa-miR-4726-5p, hsa-miR-4738-5p, hsa-miR-4745-5p, hsa-miR-4755-5p, hsa-miR-4757-5p, hsa-miR-4768-3p, hsa-miR-4775, hsa-miR-4781-5p,
hsa-miR-4784, hsa-miR-4802-5p, hsa-miR-485-5p, hsa-miR-5006-3p, hsa-miR-5007-3p, hsa-miR-5192, hsa-miR-5194, hsa-miR-519d-3p, hsa-miR-5581-5p, hsa-miR-5586-5p, hsa-miR-563, hsa-miR-5698, hsa-miR-5703, hsa-miR-595, hsa-miR-6131, hsa-miR-615-5p, hsa-miR-640, hsa-miR-648, hsa-miR-650, hsa-miR-6507-3p, hsa-miR-6508-3p, hsa-miR-651-3p, hsa-miR-6515-5p, hsa-miR-665, hsa-miR-670-5p,
hsa-miR-6730-3p, hsa-miR-6738-5p, hsa-miR-6744-3p, hsa-miR-6760-3p, hsa-miR-6778-3p, hsa-miR-6790-3p, hsa-miR-6791-5p, hsa-miR-6807-3p, hsa-miR-6808-5p, hsa-miR-6813-3p, hsa-miR-6821-3p, hsa-miR-6825-5p, hsa-miR-6870-5p, hsa-miR-6878-3p, hsa-miR-6883-3p, hsa-miR-6884-5p, hsa-miR-6892-5p, hsa-miR-6893-5p, hsa-miR-7106-5p, hsa-miR-7109-5p, hsa-miR-7111-5p, hsa-miR-7158-3p, hsa-miR-7160-5p, hsa-miR-758-5p, hsa-miR-764,
hsa-miR-765, hsa-miR-767-3p, hsa-miR-7845-5p, hsa-miR-7850-5p, hsa-miR-7856-5p, hsa-miR-7977, hsa-miR-8063, hsa-miR-8069, hsa-miR-888-5p, hsa-miR-93-5p, hsa-miR-940, hsa-miR-942-5p
